transposable element silencing by siRNA-mediated DNA methylation
Arabidopsis thaliana, Gene Ontology annotations

A transposable element silencing mechanism mediated by RNA-directed DNA methylation. RNA-directed DNA methylation is a gene silencing process in which small interfering RNAs (siRNAs) guide DNA methylation to the siRNA-generating genomic loci and other loci that are homologous to the siRNAs for de novo DNA methylation. This results in a heterochromatin assembly, a chromatin conformation that is refractory to transcription.

Identifier: GO:0141010
Synonyms: retrostransposon silencing by RdDM; transposable element silencing by siRNA-directed DNA methylation
Parent terms: is a gene silencing by siRNA-directed DNA methylation; is a transposable element silencing by heterochromatin formation
Aspect: biological process
Evidence codes: IMP mutant phenotype

Genes annotated directly (1):
- MET1 (methyltransferase 1): involved in, IMP PMID:19734882
